Structure: 1st branchial arch maxillary component mesenchyme
Species: Mus musculus
Database: Alliance of Genome Resources curated wild-type expression
Identifier: EMAPA:16391
Parent terms: is a 1st branchial arch mesenchyme; part of 1st branchial arch maxillary component
Child terms with annotated genes: 1st branchial arch maxillary component mesenchyme derived from head mesoderm (1); 1st branchial arch maxillary component mesenchyme derived from neural crest (12)
Aspect: anatomical structure

Genes expressed here (33):
- Alx4 (aristaless-like homeobox 4): (TS17, RNA in situ) PMID:18572160
- Axin2 (axin 2): (TS18, RNA in situ) PMID:15042511; (TS17, knock-in reporter) PMID:19653310
- Bmp4 (bone morphogenetic protein 4): (TS17, RNA in situ) PMID:12694205; (TS18, RNA in situ) PMID:7577436
- Cdh11 (cadherin 11): (TS15, RNA in situ) PMID:7750650; (TS14, RNA in situ) PMID:7750650; 1 more
- Crabp1 (cellular retinoic acid binding protein I): (TS17, immunohistochemistry) PMID:1966832
- Dkk1 (dickkopf WNT signaling pathway inhibitor 1): (TS18, RNA in situ) PMID:15615879; (TS16, RNA in situ) PMID:15615879
- Dlx2 (distal-less homeobox 2): (TS15, RNA in situ) PMID:10603356; (TS15, RNA in situ) PMID:8098616; 5 more
- Dlx5 (distal-less homeobox 5): (TS14, RNA in situ) PMID:7907794
- Dlx6 (distal-less homeobox 6): (TS14, RNA in situ) PMID:7907794
- Elk3 (ETS transcription factor ELK3): (TS17, RNA in situ) PMID:11287193
- Frzb (frizzled-related protein): (TS18, RNA in situ) PMID:30256452
- Inhba (inhibin beta-A): (TS18, RNA in situ) PMID:11714685
- Lhx6 (LIM homeobox protein 6): (TS17, RNA in situ) PMID:18572160
- Lhx8 (LIM homeobox protein 8): (TS17, RNA in situ) PMID:18572160; (TS17, RNA in situ) PMID:9834185
- Mecom (MDS1 and EVI1 complex locus): (TS15, RNA in situ) PMID:9256345
- Mid1 (midline 1): (TS17, RNA in situ) PMID:26788540
- Mid2 (midline 2): (TS17, RNA in situ) PMID:26788540
- Msx1 (msh homeobox 1): (TS17, RNA in situ) PMID:9541203; (TS18, RNA in situ) PMID:8101167; 2 more
- Msx2 (msh homeobox 2): (TS17, RNA in situ) PMID:9541203; (TS17, RNA in situ) PMID:8101167; 3 more
- Nbl1 (NBL1, DAN family BMP antagonist): (TS17, RNA in situ) PMID:9831647
- Osr2 (odd-skipped related 2): (TS18, RNA in situ) PMID:11520675
- Pitx2 (paired-like homeodomain transcription factor 2): (TS15, RNA in situ) PMID:9026314
- Plpp3 (phospholipid phosphatase 3): (TS18, knock-in reporter) PMID:19123136
- Prickle1 (prickle planar cell polarity protein 1): (TS17, RNA in situ) PMID:14516664
- Satb2 (special AT-rich sequence binding protein 2): (TS17, RNA in situ) PMID:16960803; (TS17, RNA in situ) PMID:21089028
- Sema3a (sema domain, immunoglobulin domain (Ig), short basic domain, secreted, (semaphorin) 3A): (TS17, RNA in situ) PMID:15604101
- Shox2 (SHOX homeobox 2): (TS17, RNA in situ) PMID:11520673; (TS18, RNA in situ) PMID:11520673
- Smarcad1 (SNF2 related chromatin remodeling ATPase with DExD box 1): (TS16, RNA in situ) PMID:1489724
- Smo (smoothened, frizzled class receptor): (TS18, immunohistochemistry) PMID:21859383; (TS18, RNA in situ) PMID:21859383
- Spry1 (sprouty RTK signaling antagonist 1): (TS17, RNA in situ) PMID:10498682
- Tbx22 (T-box 22): (TS17, RNA in situ) PMID:20845426
- Tfap2a (transcription factor AP-2, alpha): (TS17, RNA in situ) PMID:1989904
- Tmsb10 (thymosin beta 10): (TS15, RNA in situ) PMID:8925915

Further genes annotated to more specific terms (7):
Kctd11, Pbx1, Dusp6, Adamts9, Tfap2c, Snai2, Daam1
